# ZNF784 (zinc finger protein 784)

Organism: Homo sapiens
Source: ChEA3 tissue library, prostate
Content: genes co-expressed with the factor in samples of this tissue

Co-expressed genes (300):
UNC45A, CDIPT, FBXW5, SIRT6, ERGIC3, UCK1, FAM234A, FPGS, GPS1, MIGA2, NOSIP, INTS15, XAB2, SLC10A3, NR1H2, MPG, STARD3, GMEB2, MAP2K2, BBLN, GSS, CHMP1A, U2AF2, POLDIP3, ZBTB22,
TAF6L, BSG, FKBP8, RAB35, MRPL28, BABAM1, VPS16, ADRM1, ZNF581, CD2BP2, MPND, GTF3C5, ZNF319, NELFB, LSR, PFKL, COPE, YJU2, AIP, IKBKG, DGCR6L, RALY, TRIM28, POLR2C, TMEM250,
MRPL38, SMARCB1, ACOT8, FIZ1, TUBB4B, ARHGDIA, UBXN6, RFXANK, BCAP31, DGCR2, GPR137, TSEN34, GPKOW, TMED1, LMAN2, DPP3, CDK9, IDH3G, EMD, SELENOO, ZSWIM3, TRPC4AP, SNAPC2, DNAJC5, RIC8A,
PPP1CA, BACC1, RNF40, ZNF837, FAM89B, SLC66A2, ZMYND19, B3GAT3, CCDC22, SPINT2, NDUFV1, MAP1S, PIP4P1, ZNF524, TRIR, ZER1, SLC25A6, PPP2R1A, PSKH1, PSMD8, RNF31, PTPA, BAG6, COG4, SPATA2L,
STK11, TP53I13, PSMD3, R3HDM4, RPL18, UNC119, CDC34, GTPBP6, RPL8, GMIP, NUDT16L1, TECR, ZNF653, ZNF282, ANAPC2, USP5, WBP2, SSNA1, ZCCHC3, SKIC2, PQBP1, NLRX1, NFKBIL1, RHOT2, NR2F6,
RABGGTA, CHLSN, NAT14, SLC25A1, ZFPL1, RBM10, PTPN6, POLR2E, ZNF787, PHPT1, DVL2, UBAC1, GARIN5A, MRPS26, SCAF1, CPNE1, TAB1, MAN1B1, SARS2, TELO2, TSSC4, GIT1, SLC2A4RG, PRKCSH, NCOA5,
SLC27A4, CIB1, SPINT1, SDHAF1, ATP13A1, MTCH1, DOLPP1, OGFR, SDR39U1, NUBP2, MCRIP1, INTS5, RPL35, TBC1D13, TSR3, TMEM259, ABHD8, GRHPR, ZNF768, BAP1, PTGES2, RPL18A, CSNK1G2, DHPS, NHERF1,
CFAP119, DDA1, ATP6AP1, THAP4, UBL7, GNA11, MSRB1, BTBD2, NDOR1, PPP4C, ZNF408, GNB2, RING1, HACL2, RPS15, SERTAD3, RBM42, TRAF2, COASY, KPTN, ACTR1B, MCRS1, TSSK6, ABHD16B, FASTK,
SCAND1, EXOC3, GDI1, NSMF, YIF1A, POLRMT, ELMO3, FAM50A, TOR2A, LIN37, TPRA1, DAPK3, ZFYVE19, PIN1, EIF3G, AC007325.4, TM9SF4, RPS28, TBCB, CCAR2, DPP7, DYNC2I2, RNF167, SNRNP25, DNAL4,
DDX49, RNF5, NOMO1, PRPF6, SH3GL1, PIK3R2, RAB40C, SCAMP2, MAN2B1, PHF23, SCYL1, FBXW9, POR, UCKL1, PRKAR1B, RABL6, TRAPPC6A, LAMTOR1, MKS1, THEM6, FN3KRP, COPS7A, SLC41A3, ZNHIT2, AP2M1,
EMC9, BCAT2, SCRN2, ECI1, ARRDC1, PMPCA, UBA1, MIF, TRAF4, TAOK2, MBOAT7, TMEM115, RPS5, AP1B1, MBD3, HPS6, EDC4, HSPBP1, CHTF8, CDKN2D, ZNF512B, FLYWCH2, BAD, RASSF7, DEAF1,
ZNF668, YKT6, DNASE1L1, HDHD3, RETSAT, TOP3B, TMEM185A, BRAT1, GTF2F1, SURF1, PAXX, USF2, USP20, LAGE3, NDUFA13, IRF2BP1, SGTA, VPS18, MEPCE, PIH1D1, CAPNS1, COX6A1, PAGR1, SNRPB, RXRB
